Phenotype: abnormal respiratory epithelium physiology
Species: Mus musculus
Database: Mouse Genome Informatics, Mammalian Phenotype annotations of single-gene genotypes
Description: any functional anomaly of the pseudostratified ciliated epithelium that lines much of the conducting portion of the airway, including part of the nasal cavity and larynx, the trachea, and bronchi
Identifier: MP:0014200
Parent terms: is a abnormal respiratory system physiology
Child terms with annotated genes: abnormal respiratory motile cilium physiology (35); abnormal lung endothelial cell physiology (14); abnormal olfactory epithelium physiology (3); abnormal respiratory epithelial transmembrane transport (4)

Genes whose perturbation gives this phenotype (1):
- Wfdc2 (WAP four-disulfide core domain 2): Wfdc2<tm1.1Ohbo>/Wfdc2<tm1.1Ohbo> PMID:31562139

Further genes annotated to more specific terms (56):
- Pcsk5 (proprotein convertase subtilisin/kexin type 5)
- Ap1b1 (adaptor protein complex AP-1, beta 1 subunit)
- Dcbld2 (discoidin, CUB and LCCL domain containing 2)
- Pierce1 (piercer of microtubule wall 1)
- Dnaaf3 (dynein, axonemal assembly factor 3)
- Slc38a2 (solute carrier family 38, member 2)
- Tekt2 (tektin 2)
- Hydin (HYDIN, axonemal central pair apparatus protein)
- Daw1 (dynein assembly factor with WDR repeat domains 1)
- Ropn1l (ropporin 1-like)
- Spef2 (sperm flagellar 2)
- Dnai1 (dynein axonemal intermediate chain 1)
- Aggf1 (angiogenic factor with G patch and FHA domains 1)
- Odad2 (outer dynein arm docking complex subunit 2)
- Dnaaf11 (dynein axonemal assembly factor 11)
- Ttll1 (tubulin tyrosine ligase-like 1)
- Ak7 (adenylate kinase 7)
- Cyp2c23 (cytochrome P450, family 2, subfamily c, polypeptide 23)
- Drc4 (dynein regulatory complex subunit 4)
- Spag17 (sperm associated antigen 17)
- Magi1 (membrane associated guanylate kinase, WW and PDZ domain containing 1)
- Dnaaf4 (dynein axonemal assembly factor 4)
- Pecam1 (platelet/endothelial cell adhesion molecule 1)
- b2b227Clo
- Cttn (cortactin)
- Dnah11 (dynein, axonemal, heavy chain 11)
- Dnaaf5 (dynein, axonemal assembly factor 5)
- b2b1146Clo
- Scnn1g (sodium channel, nonvoltage-gated 1 gamma)
- Robo4 (roundabout guidance receptor 4)
- Or2b4 (olfactory receptor family 2 subfamily B member 4)
- S100a1 (S100 calcium binding protein A1)
- Dnaaf2 (dynein, axonemal assembly factor 2)
- Odad3 (outer dynein arm docking complex subunit 3)
- b2b1929Clo
- Cntrl (centriolin)
- b2b1700Clo
- Cfap54 (cilia and flagella associated protein 54)
- Stard7 (StAR related lipid transfer domain containing 7)
- Cftr (CF transmembrane conductance regulator)
- S1pr2 (sphingosine-1-phosphate receptor 2)
- Id1 (inhibitor of DNA binding 1, HLH protein)
- b2b2059Clo
- Chd7 (chromodomain helicase DNA binding protein 7)
- Pald1 (phosphatase domain containing, paladin 1)
- Dnah5 (dynein, axonemal, heavy chain 5)
- Drc1 (dynein regulatory complex subunit 1)
- Gfy (golgi-associated olfactory signaling regulator)
- Psen2 (presenilin 2)
- Dnai2 (dynein axonemal intermediate chain 2)
- Foxf1 (forkhead box F1)
- Cav1 (caveolin 1, caveolae protein)
- Ciroz (ciliated left-right organizer protein containing ZP-N domains)
- Ccdc39 (coiled-coil domain containing 39)
- Clxn (calaxin)
- Nme7 (NME/NM23 family member 7)
